Organism: Homo sapiens
Source: Harmonizome dataset GDSC Cell Line Gene Expression Profiles
Set type: cell line
Association: gene-cell line associations by differential expression of gene across cell lines
Measurement: gene expression by microarray

High expression (195):
CARTPT, HTR1E, HS3ST2, DBH, CYRIA, SLC18A1, KIDINS220, MAPRE3, PLCL1, DPP6, P2RX3, SRBD1, COLEC11, HPCAL4, HAND2, CNTFR, ZCCHC14, NSG2, RGS5, SLIT3, PREPL, SLC6A2, ADAMTS20, MEG3, DDX1,
CYB561, RIT2, RPH3A, AQP2, IQSEC1, STRA6, CBR4, RET, GPR27, VPS13C, ODAD2, COX7A2L, PACRG, RMDN3, MC4R, C7, CRCP, GDAP1L1, GATA2, ALLC, NOAZFP, ACP1, IGF2, DLK1, CRH,
SYT5, GFRA3, CLASP2, MAP2, HNRNPH3, GNG3, PROX1, CAMK4, PUM2, LINC02249, ICA1, OSGEPL1, TBCA, DHX57, CMKLR1, SEMA6A, RIC3, TOMM20, NPY, ACE, XIST, NFASC, CDH10, RGS4, TMOD1,
CAMTA1, KCNA3, GAP43, PPM1E, HNRNPA0, FAIM2, ATP6V1G2, ESRRG, NEFM, STMN2, EPB41L3, GNAS, PIGF, MYT1L, KCNQ2, FAM30A, ST8SIA3, CIDEA, ADCYAP1R1, STMN4, AARSD1, ASTN2, EIF2AK2, SULT4A1, RGS16,
IGF2-AS, SLC25A4, HAND2-AS1, TNR, HAND1, RFK, ALK, ELAVL4, ZMIZ1, MGC12488, REN, FEV, DDC, RAB3A, LRP2BP, SNAP91, VIP, CCT3, ANK2, NECAP1, PHOX2A, ADGRB3, ADD2, ZMAT4, SLC4A8,
SV2C, MYCN, NNAT, UNC5C, CALM2, ZNF536, CHRNA5, CHGA, CRYZL1, SCG3, KIF3A, SARS1, EIF4A2, XPNPEP1, DZIP3, MAPK8IP2, LRRC49, NEFL, MACO1, GPC5, ARVCF, RUFY3, CTNNA2, KCNK3, HSP90AB1,
RIMS3, RIMBP2, ATP1A3, OPA1, GATA4, SLC4A1AP, CEP41, ASL, NIPSNAP3B, SLC35G2, SST, KIAA1661, SCN3B, DCTN4, VAV2, TUBB3, RAMP1, GRIA2, ACTR5, SUSD4, RPS28, RTN1, SPATA7, E2F6, DBR1,
GSE1, CEND1, FAR2, NMD3, CHGB, UQCRH, STAC, MTHFD2, SYT11, OPHN1, RAD51C, PPP1R16B, NCBP2, PNMA2, ATP6V1B2, FGF14, NMNAT2, MPP2, MYCNOS, PPEF1

Low expression (264):
TRAPPC4, MEPCE, FYCO1, SLFN12, PLEKHF2, BLTP2, RNF4, PRF1, HPRT1, MT1F, CEMIP2, QPCTL, HEBP1, RPP40, RIGI, POLDIP2, S100A5, HCLS1, OCEL1, GOLGA3, TMEM63A, SLC9A8, GBP1, CPB2, MICB,
SF3B5, RCAN2, IFITM2, EFNA4, CAV1, NOTCH2NLA, TRIM5, UBE2G1, CD99, SRPX2, HEMK1, SHTN1, CTBP1, GNPTAB, CYB561D2, GTF2H5, CASP6, ZPR1, RARB, CHMP2B, FBXO28, MAP3K11, IFT20, EVI2B, ARHGEF18,
NXT2, RRBP1, IL1R1, HLA-DPA1, FUT4, BCAP29, RAB4B, PRKRIP1, PCDH11X, NFRKB, BCL7B, YBX3, LETM1, DPP3, KIF13A, DUSP22, PFN1, GAR1, H4C2, NPAS1, CATR1, KCNE1, XAF1, PARP12, CLASRP,
TBL2, STX7, SPA17, UQCRC1, TAP1, TUSC2, CDYL, PLAG1, BIRC2, LMO7, HERC5, ARL4A, SMURF2, HERC6, TBC1D9B, APEH, IL9R, FOXO4, NHERF2, CCDC28A, FBN2, TEK, SSX2, RIN2, GZMA,
ZNF394, ZNHIT1, SAA4, PIGG, RAI14, PROCR, GEMIN4, IL10RB, HSPB6, H2BC15, PRPS2, GCA, GJB3, PSMB8, MAG, PTAFR, PRKD2, OR10H3, GPR75, RREB1, FAM111A, IL13RA1, GYPA, SLC35A3, LECT2,
TAPBP, ATP5MF, DNAAF1, MT1X, ARCN1, VTN, WIF1, CRK, ACTR3, SNAP23, IFITM3, DKFZP564C152, ACTN4, CYP4F8, ASPA, DPAGT1, EPC1, CSTB, FLT4, GGNBP2, PFKFB3, WDR1, LSM8, BACE2, FGA,
EMP3, ZFP36L1, ZKSCAN1, FLOT2, KRT12, MT1M, PRAMEF10, MOGS, SMURF1, RASSF7, DHRS9, HPS1, HSD3B2, BUD23, MCUB, UBIAD1, SLC35F2, VSX1, UNC119, GOSR1, TJP2, CCL27, ACO1, HBA2, BIN2,
ELAVL1, RPS6KA1, HSD17B12, GAK, JPH2, DERL2, SMARCA2, BAIAP3, TP53TG1, SGK3, PLK3, SAA3P, PSMG2, SLC12A2, PHLPP1, PHF11, COMP, MBD2, TAF6, CD55, KCNJ6, LDLRAP1, ITGAE, PMM2, PEX3,
ADGRL4, KLHL18, CIB1, ZNF257, CFAP74, HLA-E, GABARAPL3, CLIC2, FOXL1, ZNF215, COL16A1, EVI2A, NR1H2, CASP8, MRE11, EI24, PLAAT1, ZFP36, TMBIM4, GMDS, RPS27L, RELA, S100A10, MTRF1L, HNMT,
ZNF750, TOP3A, CACNG3, PYCR3, AP2S1, SLC39A7, MAPKAPK3, OSBPL3, WHRN, SIRT7, MYO1C, LRCH4, SLC35A2, SSNA1, CXCL9, PAPSS2, KCNJ1, ITGBL1, OSR2, MTA2, SLC17A1, GRAMD2B, FAM120A, DAZAP2, GPR137,
BIK, KIR2DL2, PLEKHB1, DNPEP, IQGAP1, TVP23B, RMST, NBEAL2, LPAR4, TRAF4, HECA, EYA3, ABCC2, DUSP11

Set: NB14
Human neuroblastoma tumor cell line. (BRENDA Tissue and Enzyme Source Ontology, BTO_0005073)
